# TIBIAL MUSCULAR DYSTROPHY, TARDIVE

Organism: Homo sapiens
Source: DisGeNET, all sources
Class: Disease or Syndrome

Score 0.3 or more (2):
TTN MYH7

Score 0.1 to 0.3 (1):
TTN-AS1

Score below 0.1, mostly text-mined (15):
CAPN3, COL4A3, COMT, GTF2H1, CXCL8, ITGAL, NFKB1, CCL2, VCP, SQSTM1, KHDRBS1, NUP62, DCTN4, MAP1LC3B, CMYA5

UMLS: C1838244
